GO term: pentameric IgM immunoglobulin complex
Species: Rattus norvegicus
Database: Gene Ontology annotations
Description: A circulating form of IgM consisting of a pentamer of IgM core units with a single J chain polypeptide.
Identifier: GO:0071756
Synonyms: pentameric IgM antibody
Parent terms: is a IgM immunoglobulin complex, circulating
Aspect: cellular component
Evidence codes: IBA biological aspect of ancestor; IEA electronic annotation; ISO sequence orthology

Genes annotated directly (1):
- Jchain (joining chain of multimeric IgA and IgM): part of, IBA; IEA; ISO
